autosomal recessive cerebellar ataxia
Homo sapiens, DISEASES (Jensen lab), knowledge channel; confidence from 1 to 5

A cerebellar ataxia that has material basis in autosomal recessive inheritance.

Identifier: DOID:0050950
Parent terms: is a autosomal recessive disease; is a cerebellar ataxia
Child terms with annotated genes: Charlevoix-Saguenay spastic ataxia (1); mitochondrial DNA depletion syndrome 7 (1); Marinesco-Sjogren syndrome (1); familial isolated deficiency of vitamin E (1); autosomal recessive spinocerebellar ataxia 8 (1); ataxia telangiectasia (1); Friedreich ataxia (1); Autosomal Recessive Spinocerebellar Ataxia with Axonal Neuropathy (5)

Genes annotated directly: confidence 5, MedlinePlus (9):
APTX ATM FXN PIK3R5 PNKP SACS SETX SYNE1 XRCC1

Further genes annotated to more specific terms (3):
- SIL1 (SIL1 nucleotide exchange factor)
- TTPA (alpha tocopherol transfer protein)
- TWNK (twinkle mtDNA helicase)
